Organism: Homo sapiens
Source: HGNC gene groups

Sodium (13):
SCN10A, SCN11A, SCN1A, SCN1B, SCN2A, SCN2B, SCN3A, SCN3B, SCN4A, SCN4B, SCN5A, SCN8A, SCN9A

Cation sperm associated (4):
CATSPER3, CATSPER1, CATSPER2, CATSPER4

Two pore segment (2):
- TPCN2 (two pore segment channel 2)
- TPCN1 (two pore segment channel 1)

Transient receptor potential cation (28):
- TRPC6 (transient receptor potential cation channel subfamily C member 6)
- TRPM3 (transient receptor potential cation channel subfamily M member 3)
- TRPM1 (transient receptor potential cation channel subfamily M member 1)
- TRPV2 (transient receptor potential cation channel subfamily V member 2)
- TRPV4 (transient receptor potential cation channel subfamily V member 4)
- TRPM7 (transient receptor potential cation channel subfamily M member 7)
- TRPM2 (transient receptor potential cation channel subfamily M member 2)
- TRPM4 (transient receptor potential cation channel subfamily M member 4)
- TRPM6 (transient receptor potential cation channel subfamily M member 6)
- MCOLN1 (mucolipin TRP cation channel 1)
- TRPA1 (transient receptor potential cation channel subfamily A member 1)
- TRPC7 (transient receptor potential cation channel subfamily C member 7)
- TRPV1 (transient receptor potential cation channel subfamily V member 1)
- TRPV5 (transient receptor potential cation channel subfamily V member 5)
- TRPC5 (transient receptor potential cation channel subfamily C member 5)
- PKD2 (polycystin 2, transient receptor potential cation channel)
- TRPC1 (transient receptor potential cation channel subfamily C member 1)
- TRPC4 (transient receptor potential cation channel subfamily C member 4)
- TRPM8 (transient receptor potential cation channel subfamily M member 8)
- MCOLN2 (mucolipin TRP cation channel 2)
- TRPC3 (transient receptor potential cation channel subfamily C member 3)
- PKD2L2 (polycystin 2 like 2, transient receptor potential cation channel)
- TRPV6 (transient receptor potential cation channel subfamily V member 6)
- TRPM5 (transient receptor potential cation channel subfamily M member 5)
- MCOLN3 (mucolipin TRP cation channel 3)
- TRPV3 (transient receptor potential cation channel subfamily V member 3)
- TRPC2 (transient receptor potential cation channel subfamily C member 2 (pseudogene))
- PKD2L1 (polycystin 2 like 1, transient receptor potential cation channel)

Cyclic nucleotide (10):
- CNGA1 (cyclic nucleotide gated channel subunit alpha 1)
- HCN3 (hyperpolarization activated cyclic nucleotide gated potassium channel 3)
- CNGA2 (cyclic nucleotide gated channel subunit alpha 2)
- HCN1 (hyperpolarization activated cyclic nucleotide gated potassium channel 1)
- CNGB1 (cyclic nucleotide gated channel subunit beta 1)
- CNGA3 (cyclic nucleotide gated channel subunit alpha 3)
- CNGA4 (cyclic nucleotide gated channel subunit alpha 4)
- HCN2 (hyperpolarization activated cyclic nucleotide gated potassium and sodium channel 2)
- HCN4 (hyperpolarization activated cyclic nucleotide gated potassium channel 4)
- CNGB3 (cyclic nucleotide gated channel subunit beta 3)

Calcium channel subunits (26):
- CACNA1A (calcium voltage-gated channel subunit alpha1 A)
- CACNA1B (calcium voltage-gated channel subunit alpha1 B)
- CACNA1C (calcium voltage-gated channel subunit alpha1 C)
- CACNA1D (calcium voltage-gated channel subunit alpha1 D)
- CACNA1E (calcium voltage-gated channel subunit alpha1 E)
- CACNA1F (calcium voltage-gated channel subunit alpha1 F)
- CACNA1G (calcium voltage-gated channel subunit alpha1 G)
- CACNA1H (calcium voltage-gated channel subunit alpha1 H)
- CACNA1I (calcium voltage-gated channel subunit alpha1 I)
- CACNA1S (calcium voltage-gated channel subunit alpha1 S)
- CACNA2D1 (calcium voltage-gated channel auxiliary subunit alpha2delta 1)
- CACNA2D2 (calcium voltage-gated channel auxiliary subunit alpha2delta 2)
- CACNA2D3 (calcium voltage-gated channel auxiliary subunit alpha2delta 3)
- CACNA2D4 (calcium voltage-gated channel auxiliary subunit alpha2delta 4)
- CACNB1 (calcium voltage-gated channel auxiliary subunit beta 1)
- CACNB2 (calcium voltage-gated channel auxiliary subunit beta 2)
- CACNB3 (calcium voltage-gated channel auxiliary subunit beta 3)
- CACNB4 (calcium voltage-gated channel auxiliary subunit beta 4)
- CACNG1 (calcium voltage-gated channel auxiliary subunit gamma 1)
- CACNG2 (calcium voltage-gated channel auxiliary subunit gamma 2)
- CACNG3 (calcium voltage-gated channel auxiliary subunit gamma 3)
- CACNG4 (calcium voltage-gated channel auxiliary subunit gamma 4)
- CACNG5 (calcium voltage-gated channel auxiliary subunit gamma 5)
- CACNG6 (calcium voltage-gated channel auxiliary subunit gamma 6)
- CACNG7 (calcium voltage-gated channel auxiliary subunit gamma 7)
- CACNG8 (calcium voltage-gated channel auxiliary subunit gamma 8)

Hydrogen (1):
HVCN1

Potassium calcium-activated (6):
- KCNMA1 (potassium calcium-activated channel subfamily M alpha 1)
- KCNN2 (potassium calcium-activated channel subfamily N member 2)
- KCNN4 (potassium calcium-activated channel subfamily N member 4)
- KCNN3 (potassium calcium-activated channel subfamily N member 3)
- KCNN1 (potassium calcium-activated channel subfamily N member 1)
- KCNU1 (potassium calcium-activated channel subfamily U member 1)

Potassium (40):
- KCNA1 (potassium voltage-gated channel subfamily A member 1)
- KCNA10 (potassium voltage-gated channel subfamily A member 10)
- KCNA2 (potassium voltage-gated channel subfamily A member 2)
- KCNA3 (potassium voltage-gated channel subfamily A member 3)
- KCNA4 (potassium voltage-gated channel subfamily A member 4)
- KCNA5 (potassium voltage-gated channel subfamily A member 5)
- KCNA6 (potassium voltage-gated channel subfamily A member 6)
- KCNA7 (potassium voltage-gated channel subfamily A member 7)
- KCNB1 (potassium voltage-gated channel subfamily B member 1)
- KCNB2 (potassium voltage-gated channel subfamily B member 2)
- KCNC1 (potassium voltage-gated channel subfamily C member 1)
- KCNC2 (potassium voltage-gated channel subfamily C member 2)
- KCNC3 (potassium voltage-gated channel subfamily C member 3)
- KCNC4 (potassium voltage-gated channel subfamily C member 4)
- KCND1 (potassium voltage-gated channel subfamily D member 1)
- KCND2 (potassium voltage-gated channel subfamily D member 2)
- KCND3 (potassium voltage-gated channel subfamily D member 3)
- KCNF1 (potassium voltage-gated channel modifier subfamily F member 1)
- KCNG1 (potassium voltage-gated channel modifier subfamily G member 1)
- KCNG2 (potassium voltage-gated channel modifier subfamily G member 2)
- KCNG3 (potassium voltage-gated channel modifier subfamily G member 3)
- KCNG4 (potassium voltage-gated channel modifier subfamily G member 4)
- KCNH1 (potassium voltage-gated channel subfamily H member 1)
- KCNH2 (potassium voltage-gated channel subfamily H member 2)
- KCNH3 (potassium voltage-gated channel subfamily H member 3)
- KCNH4 (potassium voltage-gated channel subfamily H member 4)
- KCNH5 (potassium voltage-gated channel subfamily H member 5)
- KCNH6 (potassium voltage-gated channel subfamily H member 6)
- KCNH7 (potassium voltage-gated channel subfamily H member 7)
- KCNH8 (potassium voltage-gated channel subfamily H member 8)
- KCNQ1 (potassium voltage-gated channel subfamily Q member 1)
- KCNQ2 (potassium voltage-gated channel subfamily Q member 2)
- KCNQ3 (potassium voltage-gated channel subfamily Q member 3)
- KCNQ4 (potassium voltage-gated channel subfamily Q member 4)
- KCNQ5 (potassium voltage-gated channel subfamily Q member 5)
- KCNS1 (potassium voltage-gated channel modifier subfamily S member 1)
- KCNS2 (potassium voltage-gated channel modifier subfamily S member 2)
- KCNS3 (potassium voltage-gated channel modifier subfamily S member 3)
- KCNV1 (potassium voltage-gated channel modifier subfamily V member 1)
- KCNV2 (potassium voltage-gated channel modifier subfamily V member 2)

Potassium inwardly rectifying channel subfamily J (16):
KCNJ18, KCNJ13, KCNJ4, KCNJ3, KCNJ5, KCNJ11, KCNJ10, KCNJ14, KCNJ1, KCNJ6, KCNJ8, KCNJ16, KCNJ12, KCNJ9, KCNJ2, KCNJ15

Potassium two pore domain channel subfamily K (15):
KCNK1, KCNK10, KCNK12, KCNK13, KCNK15, KCNK16, KCNK17, KCNK18, KCNK2, KCNK3, KCNK4, KCNK5, KCNK6, KCNK7, KCNK9

Ryanodine receptors (3):
- RYR2 (ryanodine receptor 2)
- RYR1 (ryanodine receptor 1)
- RYR3 (ryanodine receptor 3)

Gene group: Voltage gated ion channels
Voltage-gated ion channels are a class of transmembrane ion channels that are activated by changes in electrical membrane potential near the channel; these types of ion channels are especially critical in neurons, but are common in many types of cells.  They have a crucial role in excitable neuronal and muscle tissues, allowing a rapid and co-ordinated depolarization in response to triggering voltage change. Found along the axon and at the synapse, voltage-gated ion channels directionally propagate electrical signals.
Identifier: HGNC group 178
Parent terms: subgroup of Ion channels by gating mechanism
Child terms with annotated genes: Sodium voltage-gated channels (SCN) (13); Cation channels sperm associated (CATSPER) (4); Two pore segment channels (TPCN) (2); Transient receptor potential cation channels (TRP) (28); Cyclic nucleotide gated channels (CNG) (10); Calcium voltage-gated channel subunits (CACN) (26); Hydrogen voltage gated channels (HVCN) (1); Potassium calcium-activated channels (6); Potassium voltage-gated channels (40); Potassium inwardly rectifying channel subfamily J (KCNJ) (16); Potassium two pore domain channel subfamily K (KCNK) (15); Ryanodine receptors (RYR) (3)
